# PI3K/RAC1 Signaling

Organism: Homo sapiens
Source: Enrichr library Elsevier Pathway Collection
Set type: genes taking part in a curated pathway
Resource: http://www.transgene.ru/disease-pathways/

Genes (36):
SRC, MAP2K4, PDPK1, BAIAP2, NCF2, CDC42, PIK3C3, PTK2, PIK3CB, PIK3R1, AKT1, DOCK1, IQGAP1, INPP5D, RALGDS, PIK3C2A, PTEN, TIAM1, SWAP70, RPS6KB1, VAV1, PAK1, PIK3R3, GAB1, RAC1,
MAP3K1, ROCK1, PIK3CA, WASF2, PIK3CG, RHOA, MAPK14, PREX1, PIK3R2, RALBP1, PIK3C2B
